skeletal muscle (part 2 of 3)
Homo sapiens, Harmonizome dataset HPA Tissue Gene Expression Profiles

A usually voluntary muscle made up of elongated, multinucleated, transversely striated muscle fibers, having principally bony attachments. (BRENDA Tissue and Enzyme Source Ontology, BTO_0001103)

Set type: tissue
Association: gene-tissue associations by differential expression of gene across tissues
Measurement: gene expression by RNA-seq

Low expression, continued:
EDEM3, ZNF263, ACKR2, SUSD6, SLC9B1, SMARCC1, STXBP4, RAB3GAP2, TMED10, HELLS, SNX30, SENP5, TET3, ZBTB41, TIGD3, LCA5, PGD, SESN2, IGF2BP3, EXOSC1, NHS, CKAP4, MAT1A, FKBP11, PTPRO,
SPEF2, HESX1, OSMR, CCS, BEST1, SLC23A3, RABL2A, ERI2, STK17B, TMSB10, ERCC6L2, LILRA2, MAPRE1, MOSPD3, CCDC71L, TMPO, STK17A, SIRT1, KDM5B, STAP1, ZNF410, EFNA4, HELZ2, RAB27A, MAGED4,
NR4A2, SLC2A9, FMR1, RHBDD1, DUSP6, MAP7, THOC1, ATP6V0E1, FGF17, FAM111B, ZNF492, IPMK, GPR171, PGAP3, MFSD12, GMDS, NEMP1, TFEC, TENT4A, HDAC1, OTUB2, TUBA1B, CNNM2, ZNF717, PARVG,
PCK2, RNF2, RBL2, LIPA, EIF2AK4, NRG1, ZNF417, DNMT3B, PXYLP1, SETD2, STX12, LEPR, NBPF14, FLVCR1, EBPL, ETV2, SYNJ2, ABRACL, CA13, USP51, PAQR5, NLGN3, TTC7A, XBP1, LDHAL6A,
PSPN, CGGBP1, BCLAF1, HTR1B, ATXN7L3B, NAIP, GNL1, CEP57, FGD2, FBXO43, CYB561D2, SLFN12, LRRC57, PATL2, POC5, PTK2B, NLK, ARHGDIA, CLDN18, SLC1A5, SYNRG, PARP9, C1QL1, MACC1, SWAP70,
PLAUR, BEX4, MOGS, ZNF585A, NUP160, INO80B, ELOVL6, C3orf38, AP1G2, TIGD2, ZZZ3, CNPY2, SLC22A15, CCDC191, FA2H, GOLPH3, EFHC1, BTLA, BCAT1, NRCAM, JAK3, GEM, SLK, SORL1, TGFB1,
RAB3IP, PSRC1, ZMAT3, IFNGR1, FBXW2, ANP32B, CHI3L2, TMEM156, GNAQ, MCTS1, GNG10, ATG101, ANKRD20A2P, SLC39A7, BZW1, OGG1, GAS2L3, POP5, TMEM67, KBTBD6, ZNF12, POT1, PIP4K2A, ZNF700, RNF38,
FOXN2, ZNF844, ZKSCAN1, AVPI1, PTPN18, TUT7, UFC1, COQ8B, ESCO1, TLNRD1, AKT1, ITM2C, SLC12A7, MARCKS, ZNF812P, TRAPPC2, NPHP4, TUBA1C, GALNT6, TOR2A, AK7, PACSIN2, RBM12, CCDC125, PICALM,
RGS16, NFAT5, ADAM28, ZNF254, ORC5, FANCB, BNIP3L, ZNF160, SWT1, ITPA, ARMCX6, SPAG1, SNX9, GBP3, TMEM59, SCAMP2, SIN3A, IER3, SLC39A10, GSTCD, RBBP4, USP3, APOBEC3C, NKD1, PDCD10,
SCAF4, GRN, COBLL1, CCDC7, SDF2L1, ZNF33B, LCLAT1, CRYL1, CTSH, DCLRE1B, ANGPTL6, DAD1, IQCB1, FMN1, STXBP3, TLR7, NDRG1, EIF2S3, TRA2B, LEPROT, ARID2, NEMP2, CCL8, SNAP25, CGN,
RUMY3, SUPT3H, SRD5A1, MSMO1, NHSL2, CSRNP3, ABAT, KCNMB3, TP53BP2, FSAF1, LGR6, SEC14L2, WAS, POLR1C, CASS4, SMIM22, KIF11, LY9, SCRN1, CDC42SE2, ZNF780A, MYO1D, CDC14A, EML3, PIP5KL1,
MRE11, FCHSD1, RAP2B, SDAD1, NCOA6, RSRC1, ATP7A, P2RX1, SHISAL1, TRIM17, EIF6, RAB11FIP2, STARD4, THADA, MEX3C, SLC2A1, SECTM1, TRMO, CHD6, TMEM106A, FBXO39, TFG, STAT6, LIF, ZNF670,
GLIPR1, RASSF5, CXCR4, PRDX4, GATAD2A, PLA2G7, RANGAP1, MPV17, TCN1, ARMC9, DCAF13, CEP43, PPEF1, TMC5, BRMS1, EXT2, RBBP9, MIER1, OCLM, NOL4L, TAB3, CCDC24, EMB, PLEKHA8, RHPN1,
PRIM2, DHDDS, LYST, TP53INP1, GRIN2D, FAM177B, ZNF728, SFT2D2, ZNF528, LRP10, MARCKSL1, MDP1, CTNNB1, HPRT1, FCHO2, F2RL2, TIPIN, HNMT, LPXN, CFAP20, CERS6, LRRK1, TYROBP, ZNF572, ZNF98,
LMF1, SPEN, C5orf15, ATRN, ZDHHC18, ORAI2, SAMD9L, TAF1B, ATG13, TRAFD1, RPP38, TRAF1, GPR75-ASB3, TP53I11, RAB29, COL8A2, CSNK1G1, KIF20B, MTMR6, XRN2, ACTR3, OCIAD2, RMI2, S100A11, ZPR1,
LRRC45, MSH3, DDX39A, CCDC14, RGS22, PTDSS1, RAB3C, CAPZA1, MMEL1, PPIG, NEK4, YY1, RAB11A, DDB2, XXYLT1, NAP1L3, HEMK1, ANKRD13A, FAM76B, TXN, VHL, DHX33, PITX1-AS1, PTPN6, CFAP43,
SHB, RARS1, PTPRF, FBXL14, GMPPA, CCNE2, AEBP1, SHLD2, CD4, LPAR5, CCDC28A, PKHD1L1, CEP44, DHX8, POU2AF1, ANKHD1-EIF4EBP3, RGPD6, ZDHHC13, CD300C, GTF2H1, RASSF6, UAP1L1, ZNF101, RTP4, HPS4,
TESMIN, TMEM87A, ZNF681, ANKRD49, KCTD17, CMTM3, UBXN11, TALDO1, RASSF2, CCDC61, ALOX5, SLC25A39, PRKACB, CD164, NBPF3, RAB11FIP4, MAP3K5, B2M, OTULIN, TMEM176B, TRIB3, RIMBP3C, RLF, AGA, BEX1,
CTSS, PDIK1L, SARAF, ECD, TOX2, LAPTM5, RMDN2, FZD6, STYK1, PKP4, HGSNAT, LEPROTL1, MYL6, VAT1, PARP11, CFDP1, RMC1, MRPL54, SHQ1, CCDC74A, ARRDC3, METTL14, NELL2, SREBF2, ERCC6,
RORB, CCDC152, ACAD11, ERC2, ELAPOR1, RIC8A, FAM117A, KIF23, SLC7A1, TRAM2, CACNA1F, IFT122, ABCA13, PURB, IVNS1ABP, EBLN2, RNF138, CCR5, TTC17, PIEZO2, MC1R, ZNF22-AS1, SMAP2, MGAT1, TFE3,
DOCK2, ITPKC, ARMH1, NRIP3, PTAFR, BTBD19, IRF8, CRELD2, SNX2, ASCC3, BASP1, FBXO8, UMAD1, GALC, NAPB, EPOP, ZNF334, ZNF226, DENND11, TCF7, NAGK, CLIP2, GPR85, DNAJC17, CHST11,
LAT2, REG1A, ZNF510, SCN9A, RGS9, KLRC1, KLF6, KYNU, U2AF2, TIPARP, KCNK1, NME7, GPR34, BAG4, FAM174C, DSC2, TMEM222, POMK, ZNF813, ZC3H15, LRFN1, SGMS1, MYRF, RNF149, MIGA1,
PSEN1, GALNT7, GCSAML, DEGS1, MCM9, DFFB, TOE1, ZBTB2, CDT1, MINPP1, UBXN10, RIN2, UBR7, ZNF558, EIF2AK1, KLRK1, ANXA5, MS4A6A, FAM231D, FPR2, NDC1, MKI67, CTXN1, MGAT5, MSH6,
SLC26A8, AOC1, SH3BP1, CD53, TERF1, CSK, SFT2D1, RAPGEF2, CFL1, ZNF69, RSPH9, CENPE, L3MBTL4, FPGT, BSPRY, PIK3CA, SEPSECS, DRC2, BCL11A, PRPF19, ZMPSTE24, ZC3H7A, COMMD8, BEX3, DLG3,
CERKL, GNG2, ICAM1, NECTIN1, CD22, ARAP1, PIM1, YOD1, TRIM36, WIPF1, TNFSF15, C1QC, C2CD2, EXOC2, CNDP2, PHTF1, ADAP1, CLC, MAP4K5, CD101, EMC10, CRISPLD1, SLC7A11, GORASP2, RUNX1,
GPN2, ST14, SPATC1, DIAPH3, OTOA, C1QA, RNF19A, NUDCD1, KLRC3, MAN2B1, MILR1, SNX10, TWSG1, ANKRD13C-DT, DOCK5, SECISBP2L, NFAM1, KCNK17, ATR, ZBTB37, CKS1B, SLC66A1, C20orf96, ADGRG5, COMMD5,
KCTD18, DBH, SPATA31H1, OCLN, INTS5, CTSB, MCOLN2, ADAMTS3, HMGB3, ADAP2, CXCL3, RGS17, RMI1, C1QB, CD8A, CD8B, KLRC4-KLRK1, PPP1R10, NFE2L2, YPEL5, BLM, CEBPZ, ATP9B, FASLG, PPP1R18,
GTF3C4, RFC3, APOBEC3F, RBM12B, PRKX, TET2, CAPN7, CLP1, TMEM231, CHD1, SERPINE3, NUFIP2, VPS25, PAPOLG, A4GNT, STXBP2, SNRK, CTSA, SLC17A5, SIGLEC9, MAPK13, AIRIM, C2orf15, CDH2, HPS5,
MS4A7, RAD9A, EBNA1BP2, ACY3, GJC3, RELCH, TMEM216, ETV6, JMY, STX6, RFC4, RAB20, MX1, DTX4, AIDA, VPS33B, CABLES1, ZNF622, PDS5B, TC2N, CLN3, SLC37A2, PLXDC2, ZNF292, POFUT2,
SCAI, VSIG10L, CYP19A1, DTHD1, IL4R, IQGAP2, KCNQ1, TRA2A, SLC71A3P, CERK, SLC71A2, GPR65, CYTH2, CBLB, GGCX, C17orf58, CAMKK2, SESN3, PTPRC, FAM177A1, MTA2, UHRF2, TMCO4, KLHL36, RAB35,
ZNF695, BRWD1, SP3, ACP5, ITPRIP, AP1S1, ZMYM5, ORMDL3, HLA-DPA1, ZNF274, TRIM6, NMUR1, TOMM20, HCK, PRELID3A, IFIT2, C1QTNF6, SACK1D, POLK, SIRPA, ARPC1A, ELOVL5, TMEM91, CEP164, TRRAP,
TLR8, CLMB, DDX55, PPP4R3A, TLCD3A, ZNF786, NPHP3, AMZ1, EID3, PABPC3, TRIT1, ZFAND4, HAGHL, RPGRIP1, MYCL, INPP5F, PLXNB1, DCST2, GNA15, ALOX5AP, DHX9, CARD16, TMEM52B, MNT, C2orf69,
PLEKHO2, RICTOR, OR2W3, CCL4L2, MAPK15, PNMA6B, SASH3, NUP85, RGS18, SRD5A3, RTEL1, CSNK2A2, OBSCN-AS1, ZNF33A, POFUT3, RABIF, GHDC, LAMTOR3, FGD3, SDF2, SRPK2, TRIP6, COPB2, MYADM, CCDC142,
LCORL, ZNF625-ZNF20, NIPA1, CDS1, AP1S3, RHOG, CXCL10, CASP6, CLEC5A, TIMELESS, BIRC2, F2R, TMA16, LRRC61, PNRC2, CD37, SGSH, TBC1D23, PISD, TLCD1, ADM2, RBM43, IFI16, CASP2, TP53,
GABPB1, MYO5A, METTL24, AGPS, HAAO, TMEM63A, CDCA4, PSCA, DDAH2, ZWINT, GK5, HSD17B11, ACTR3C, RAB4B, MERTK, PBX3, RILPL2, TINF2, STAU1, TMEM219, PPP4R2, SULT1B1, ZNF561, BTD, CCDC126,
GFOD2, CIT, SLAMF1, PABIR3, SMCO4, PMEL, DTWD1, DPY19L4, HDAC8, SIGLEC8, GLYCTK, VNN1, PRELID3B, CSRNP1, CYSLTR1, TRAF3IP2, ZNF600, BIN2, DLEC1, ZNF486, SPMIP5, PCLAF, SCG3, ZNF630, NIPSNAP3A,
JPH3, PIM2, IL12A, SNX1, SSX2IP, SALL4, DRAM1, LENG9, HSD3B7, IFT88, DDX10, VIRMA, NAP1L5, NSDHL, CNTNAP3, PSMG3, RPAP2, DHX40, NCOA2, METTL23, DCTD, SH3BGRL3, INTS15, TIRAP, ATXN7L1,
LILRB4, UGT8, AFMID, SLC25A17, XPC, DDX56, STRBP, EML2, ATAD5, RGPD5, DNAJC2, PAG1, FOXP1, LYRM4, CLEC7A, PIGT, BUD13, PHGDH, RRP7A, AMMECR1, STK38L, B4GALT3, CACNA1D, P2RX7, AIF1,
CELSR1, TMEM50A, SCFD2, C8orf88, MYBL2, FRMD5, SPRING1, MED19, HMOX2, TLE3, SPPL3, RGPD2, FAM153B, ZSWIM4, TOP6BL, SLC27A3, DCUN1D3, MOCOS, FSIP2, SMARCA5, PTPRE, TSEN54, LCP2, AMIGO2, GMPPB,
UBE2Q1, TAOK1, TRMT11, DICER1, NIFK, SKAP2, PARPBP, IFI30, TMEM169, DSN1, PRKCB, SUMO2, ZNF83, SLC2A3, PJA2, ORMDL1, MED13, MBTD1, NFKBIZ, KDM4A, IKZF3, CAAP1, KLHL6, EIF5A2, AGFG2,
POR, RHBDL1, PRRG4, GPR132, ZDHHC6, SESTD1, FUBP3, PLK2, ACTR2, SCG2, SEC11C, SLC44A3, MIA3, PYGL, CCR4, CD2AP, ACTL6A, SLC30A8, ZNF451, SCN8A, DOLPP1, LPGAT1, C12orf43, CD46, RASGEF1B,
PHF13, ST6GAL2, WDR73, DPYD, CCNT1, DYNLT2B, CDIPT, PPP1R11, SLC25A6, ZNF430, LPAR2, PYCARD, GPSM3, LMAN1, MBOAT2, H2BC17, HMGN2, CD28, ABCG2, KLHL12, TIPE2, NUP42, PDE6D, NUP214, ZNF75D,
ILDR1, PELI1, DSTN, HSPA6, IL10RA, ARHGAP9, MAGED4B, ATRX, AKNA, IFI44L, DUSP4, TCEAL9, KIAA0586, GNMT, OR2A7, PCNX2, TAGAP, UBA6, HNRNPU, CD200R1, BTBD8, PDE6B, GGNBP2, GCH1, BIRC3,
OTUD5, CTPS2, HCLS1, POU5F1B, CKLF-CMTM1, ACBD3, ELOF1, ANLN, DUSP12, EXPH5, RAD51B, RXFP1, LPAR3, UBE4A, PTK7, RBM25, FOLH1, KDELR1, ZNF669, TNFAIP8, CSTB, NSUN4, ARSB, PHF14, CFAP36,
RFFL, SPACA9, HMGN5, SNHG32, FAM120AOS, FAM241B, GOLGA8B, TRERF1, STK39, FAM234B, TAF1D, SERINC3, TMC2, ZNF804A, CDK17, SPIDR, ATXN7, PRNP, AFG2A, CYTL1, NHLRC3, CLIC4, HLA-DRA, PFAS, ST7,
KIF18B, EPCAM, FCGR3A, ELAVL4, BRI3BP, F2RL1, SPCS1, HDHD3, CLBA1, ERLEC1, CNIH2, MINDY2, ZNF90, MEAF6, DDX21, CCDC163, SENP6, LBR, METTL1, PLCXD2, NOL4, LHPP, TONSL, SIGIRR, CCNG2,
AHI1, GOLGA8K, AEBP2, NIP7, TMEM181, FDXR, FUT8, CSRP1, FMO5, GLS, IGSF6, CLEC4D, PGM3, TRIM61, USPL1, SKA1, LAMA1, KDM3A, FCRLB, ARMC7, CD74, TNFRSF13B, GPR174, USP43, POGLUT2,
ACKR4, CAPG, WDR19, ING5, NCBP3, FTL, ZNF80, TMEM45A, DYNC2LI1, PIGA, TYSND1, LPCAT1, ADH6, IFT56, ULBP3, SMURF1, ZNF550, CCDC146, PRSS35, GABPA, C1GALT1, ETNK2, GSAP, CHKB, MOK,
HERC4, RABL2B, CHPT1, BMP8B, PIGG, HNRNPR, PLAG1, RAB8A, LUZP2, STK26, TMBIM4, CDS2, EDIL3, STX1B, CDC25A, ZNF84, ACTR8, APOL6, MBD6, PTPN2, UTP14A, EME1, CCDC137, IFNGR2, MYO3B,
RBM27, NUAK2, PSMG1, GOLT1A, MPEG1, SULT4A1, FAM27E2, MOB3A, CREB3L4, HDX, PLA2G2D, SYS1, SLAIN1, GBP5, KRT18, EFCAB13, BLOC1S3, PRPF18, LINC01547, C2CD5, SCPEP1, PCNA, CEP78, MIEF1, TANC2,
CHRFAM7A, STX3, TARBP2, TUBE1, CLCF1, CD44, MYO9B, FCGR1BP, BMF, SSH3, PLEKHA5, ZNF398, BRIP1, CRTAM, RBM10, VWA5A, SLC39A3, HAUS1, FAM187A, CASP3, WIPI2, MIS18A, SLC17A9, MGAT4A, TDG,
FOLR2, CCDC82, XRCC5, ANXA4, CNKSR3, SHOC2, EHHADH, MSRA, RPL36AL, CYP2S1, TSPAN14, ATG7, KRABD4, VAV1, KCNAB2, TMEM161B, NCS1, PTPN7, CORO1C, SCD, ARSK, MPZL2, CELF5, ELAVL1, TMEM98,
SCG5, GPC5, ARHGAP15, PPCDC, ZNF212, GNB2, ATXN7L3, GATAD1, ARF1, DNAH1, HIP1R, CD14, ARHGEF5, ZNF207, ZSCAN16, ASPHD2, TMEM176A, SFPQ, ADCY7, CERS4, M6PR, CCNH, SEC61G, GAPVD1, RFX3,
BCL2L2-PABPN1, ZNF653, LMNB1, ZNF141, DCTN6, CCDC120, VASP, ADAMTS4, OASL, ZNF331, AGBL2, WASHC2C, FCHSD2, THG1L, MVP, TM9SF4, PI4K2B, SLC35F6, FAAP24, POLD3, DGKA, KCNK6, SETD5, CKLF, UBP1,
GMIP, SEC23IP, PDE8A, CMTM7, ZFP36, TMX2, TASL, SYNCRIP, MGAT4B, POM121, SIRPB1, XRCC2, SOCS1, CD2, RABEPK, TCTA, TTLL12, GPR55, SRRT, SLC25A40, TGS1, RMDN3, PHF12, CPNE8, ACVR2A,
SUV39H2, SEC22C, CCDC50, EIF3M, SAP30, KDELR2, PARD6B, CFAP251, ZNF766, IL10RB, LIMK2, C9orf72, GDF11, CCDC38, HNRNPC, TGFBR2, HLA-DQA2, SPI1, FNIP2, CP, SPATA6, GBGT1, PNP, DPY30, PI4KA,
ZNF85, HPCAL1, MKX, L3MBTL3, TNFRSF10D, MAGI3, SPECC1L, CFAP68, GPR82, SMG9, TCEAL6, FAM156B, ZNF823, ACOX3, ZNF736, TAGLN2, POC1A, APOL4, RUVBL1, FAM3C, DHX58, TFF3, NLRP14, TMEM232, RNASE2,
COP1, ATP1B3, POC1B, GLUD1, CSTPP1, ADORA3, NSMCE1, SCAMP1, MSTO1, EDN1, DOCK11, SLC18B1, UNC50, PLEKHG3, IQGAP1, CHFR, NCKAP1L, C2CD4A, JCHAIN, LRRC3, HSD17B14, ENOSF1, ZNF350, JKAMP, SERPINB9,
SPC25, RND1, JAZF1, CWF19L2, BTN2A2, VMAC, RARS2, ATG4B, ZDHHC14, DCAKD, ZNF799, ZNF615, ELP4, WDR90, SLC10A7, KCNS2, KIAA0319, KIAA1586, PRELID2, APPL2, DUS3L, VIM, FSBP, TNFRSF14, TCERG1L,
SMC1A, MMRN1, LSM11, MIXL1, PARP12, SETD9, PSMB8, LY6E, GOSR1, EYS, HLA-DPB1, GNB4, LEKR1, HS3ST3B1, TTI2, SLC35A1, ACP3, SETD4, PLCB2, IGLL5, YDJC, TAP1, TNFRSF13C, LTK, LAG3,
BBIP1, RUBCNL, ZNF34, FGD6, HKDC1, METRNL, CCDC134, IL1R1, KRT8, REPS1, CPNE5, METTL27, FZR1, MFSD2A, C6orf89, ZNF649, BBS9, TFAP2E, RSBN1L, IKBKG, MEST, JMJD1C, IL2RA, DZANK1, SKIL,
DLGAP5, MGA, TK2, NOB1, TRIM59, SP140, KIT, CNP, DGKQ, LIN54, SELPLG, PIEZO1, SP1, TYW1, SH2D1A, CXCL13, SERINC4, FBXO36, SREK1IP1, CCL3L3, FUT4, ARMC10, SHPK, SLC26A2, TNF,
KCNJ5, IFI27L2, GZMK, ARHGEF18, TEX264, ZNG1A, CCSAP, EHBP1, SUPT20H, MREG, HNRNPUL2-BSCL2, AIFM3, GPALPP1, PLS1, F3, CCDC57, POLR2A, CLPTM1, IRF1, DENND1C, RASSF7, TTF2, AGR2, IZUMO4, CAMK4,
RNF103, STAMBPL1, NAB2, CDK20, MYH9, PUS10, BAX, CASP4, CARD6, TPK1, PSME2, TIA1, CEP295, TMEM125, SEC62, APAF1, CXCR1, CIB1, NCR3LG1, RAB13, GLA, MGAM, PHKA2, ZNF267, CANT1,
RAB31, CAPN5, PRPF38B, ATAT1, BCKDHB, SCIMP, ATP6V1G2-DDX39B, CLEC18B, C4orf46, LRRC70, CHRNB4, JADE1, NAAA, ISM2, PRTFDC1, RIMS3, RIGI, CCND3, UBA7, EMID1, CBFB, ING3, DHRS9, C2orf76, PLA2G6,
MYL12B, KCTD6, ENO2, SPRED2, SCAMP4, SFR1, POLR1F, MED30, HLA-DMB, SLCO4C1, TRIM21, PNMA6A, DCAF12, RPP25, SFXN3, MMP7, PPM1N, ZFC3H1, TMEM229B, WDR27, F13A1, PRR5L, HAVCR2, ZSCAN22, EHMT2,
COPA, RAI1, RAB28, FCGR1A, XCL1, USP18, STIM2, PAQR7, ACER2, ZDHHC23, ASPM, GP5, C3AR1, CWC22, TBC1D8B, ZNF184, CHRM3, CHML, ZNF354B, GJA3, VPS16, FFAR2, IFIT3, STMN2, ABITRAM,
ASF1B, SAXO6, ESYT2, ZNF395, FGR, GOLM2, ADAM17, WBP1, LONP2, FCER1G, INTS7, OSBPL10, SPINT1, NEK1, DYNC2H1, ZNF324, RNF113A, MRPL42, SLC25A13, MAP3K8, WTAP, JPH4, TRMT10A, CAPRIN2, GRAMD1C,
LRRIQ3, ADGRG6, DHRS4-AS1, CRLF3, TTLL4, CEP55, CD200, PAICS, ZNF92, B9D1, ZNF609, SLC2A14, POP1, CHID1, CETN2, TNRC18, GTF2A1, ZNF780B, CDC25B, FFAR4, PITPNC1, AASDH, ZBTB39, RAE1, SLFN13,
RELL2, MTG1, L3HYPDH, TYW3, ZNF792, NCF2, LILRA5, IL2RG, LAPTM4A, CCNL1, RPL26L1, FKBP6, CR2, TNFRSF10A, ROR2, XPNPEP1, MNDA, EYA3, DUSP18, ZNF26, CXCL5, RAD51AP1, CATSPERG, ADAMDEC1, ERLIN2,
LAS1L, SLC25A43, ZNF490, SLC67A2, PLEKHM1, UBL3, CCDC90B, YLPM1, PRPF40A, BTN3A2, CTC1, GBP1, DYRK3, TUBA1A, CD1B, LRRC75A, TSC22D2, CLK2, MMP19, ZDHHC17, KCNMB1, ERN1, LSG1, FBXL6, SLC9B2,
SNX8, KCTD10, BAIAP2, CYLD, RASGRP1, TAF1A, UNC80, SIAH2, FPR1, RALB, ZG16B, ATP8B4, NAA60, COLGALT1, FAM8A1, GIT2, BAZ1A, CLU, RUNX2, SERTAD2, SEC24B, KLF7, IFT80, ZFP69B, SPHK1,
VGLL4, HHEX, COASY, HELZ, PAQR8, DLGAP1, RIBC2, DDI2, H4C12, LAIR2, ERICH5, NPPA, ZNF676, RUFY4, KMO, SLC24A5, YWHAH-AS1, SYNDIG1L, CA1, RIMBP3, CFAP96, SCN2A, KLRC4, PCLO, SEMA3D,
DLEU7, KCNK5, CCL23, SNTB2, CD19, KLRC2, RIMBP3B, GRIA1, GJA9, FOLR1, ANO3, MCMBP, TUBB8, NCR3, PIK3C3, GALNT9, CORIN, DKKL1, ANXA1, KCNE3, WNT10A, SIGLEC15, ZNF266, SLC12A5, ACTR5,
HHIPL2, KRT17, ARFIP1, GNG4, CA5B, PTPN4, YTHDC1, MYO7A, VAT1L, GCKR, WFDC2, ITLN1, NLGN1, PI3, TM6SF2, GCNT4, MAST3, DEPDC1B, CTNS, C1RL, GDF6, DCAF7, VSIG1, RCBTB1, OR2A4,
XKR4, STRA6, PSME1, SYCP2, HCAR1, MBLAC2, CCDC178, ZHX1, PXK, ZMIZ1, RIMS2, ASXL3, C2, ANKRD17, C11orf42, RBM4, ATP8B2, RLN2, NRTN, PATZ1, PEX6, SEMA3E, FFAR3, MIR9-1HG, PRDM1,
INIP, CTDP1, RHPN2, GLCE, GFAP, CD163, U2AF1, PLPP6, ENTREP2, ZFP14, CHMP5, KCNJ1, ZBTB34, STPG3, RGS19, BIRC5, CASP5, TYMSOS, SYT17, CHST15, BLOC1S4, SNX11, AGTRAP, SLC67A1-AS, GNA12,
IL11, TMSB15B, ADM, EXO5, KRTCAP2, GNAI2, BLK, FAM133A, PTPRD, DTNB, CRTAC1, SNAPC2, RNF24, ATF7IP, PLRG1, TUBB, RAB27B, CALM2, SPN, HIRA, LRRC27, PMPCB, TTC21A, ITGB2, NR2F1,
JAG1, FBP1, UTP3, PBRM1, INO80D, HPCA, RASL11A, AP5B1, NASP, TMEM200C, LINC01465, ALOX15, MAST1, CAMK2N2, TAF5L, PPRC1, CLEC12B, RGL1, APLP1, C9orf163, SRGN, B3GALT5-AS1, AXDND1, DTL, GALNT13,
CARF, PLEK, ATP8B3, GALE, LRRC40, PCDHA10, GLT8D1, TOM1L1, MYOF, AUP1, LCMT2, LCOR, ST18, EPHA6, KCNG1, SWI5, SDK2, PRSS22, PCSK1, LTBR, SFXN1, KCND1, HGS, WDHD1, KNTC1,
GRINA, NOL8, MRI1, SLC35F2, SMARCD2, CORO1A, CSF2RB, WDSUB1, LYSMD3, THEMIS, CD33, RAB4B-EGLN2, IFITM3, TMEM263, VNN3P, CKAP2, SDCCAG8, SPINK1, TRIM67, SAMD4B, ADCK2, RIC1, TMPRSS6, MT2A, C6orf120,
VRK3, ZNF781, PTPRN, TRAPPC11, ANKRD54, HNRNPH1, TNFRSF1A, ERMN, ARRB2, FBXL19, MINK1, TMEM130, GFUS, TICRR, PRSS21, IFT27, TAX1BP3, PDZD7, SOWAHD, BUB3, CARS1, H2BC7, GALNS, LAIR1, PPCS,
F12, PTGS1, TEKT5, NUMBL, PHACTR2, AP2A2, SELE, RECQL5, CD3E, ST6GALNAC5, HMGXB4, SP110, NRG3, GIPR, WDR43, FDPS, NMB, SNTG2, COMMD2, RPS6KA1, IL2RB, LRRC1, TNFRSF10C, CCL4, FRYL,
BCAS4, STRN, CXorf38, UST, SCD5, GALNT10, NRSN2, TMTC2, TRAPPC3, TTC22, EEF1AKMT3, SF3B1, RNPEP, MRPL49, SLC2A10, HLA-B, ANKRD13D, FANK1, GRAMD2B, CTSD, APH1B, STAG1, CLEC4A, NET1, RBM15,
PROK2, NPM2, WDR64, SRGAP2, NABP1, ZMAT1, PTPN1, UTP15, KLF16, ARPC1B, PCED1B, LRGUK, ZBTB32, USP36, FMN2, CHL1, PGBD4, SUCNR1, PHACTR1, MYSM1, YTHDF2, GOLGA8T, ST7L, CCL18, TBC1D32,
BBS12, ZRANB3, MOXD1, CTSZ, PIGR, SPTLC3, MTMR2, FAM156A, CCPG1, MLLT10, INPP5B, ERCC8, KDM6A, NDST3, PHC2, STKLD1, ALG6, PNOC, CD72, DOK1, TMX3, DDHD1, ZNF432, FERMT1, FKBP15,
DCP2, NAT14, TSPEAR, KCTD16, DNAJB12, TMEM256, TBL1X, KCTD15, HLA-C, NUP155, KIN, AAK1, MED23, DNAH9, PTPRH, DDX11, PRSS27, KIF21B, SLC38A1, YIPF1, AGBL4, PCP4, SMG7, ZNF587, IKZF5,
SLC25A35, GTF2H2C, RNF181, MBD4, LEMD2, RRP1B, CFAP206, ADAT1, SNW1, B3GALNT1, RASSF1, DCTN5, TOP2A, KCNS1, RECQL, AMN, DDX42, CXCL6, ERP27, MRC1, HEBP1, KIF12, POGLUT3, UTP20, CORO2A,
CTSO, ANO10, ITGAX, GOLGA8S, LMNTD2, APRT, FAM27D1, MYO1H, FADS1, LSM1, SLC66A3, MCEMP1, FES, OGFRL1, TRIM38, CYBB, PIK3AP1, PIGQ, WFDC3, PLPP2, BTBD7, TMEM200A, RC3H2, LGI3, ZNF687,
GSK3B, PPM1E, SLC19A1, CTSE, GNS, RCCD1, POFUT1, HEPACAM2, ANAPC4, TBC1D9, C16orf54, AGBL5, STX1A, PYGB, KLF11, HLA-DMA, SACK1H, SASS6, DARS2, PDIA5, GSS, TBXAS1, TMEM51, ATG5, HNRNPA1,
IFI44, KAT6A, GMPR2, YES1, DISC1, OAS3, ACBD6, RIOK1, ZNF396, HMG20B, DIABLO, PNKP, WDR91, SF3B6, HRH4, IFT74, SMIM43, ASGR1, GMFG, MMAA, CAMK1, HCN3, DNAH2, RESF1, HLA-DOA,
PTPRN2, TRIB2, CALHM6, F11R, TSPAN11, S100B, RBPJ, MS4A4A, EPSTI1, USP48, TBK1, APOBEC3G, CACNB4, NUCB2, SLFNL1, YIPF3, NFKB1, ABCC3, RPL15, GART, SLC35C1, MICB, SOCS5, PDE1B, PDE8B,
TNFSF4, ALG12, ZNF257, IFT43, RING1, KCTD13, ARRB1, SPAG5, ZNF488, RRM2, ALDOC, FPR3, SLC4A10, CRTC3, MAN2A1, CD81, C12orf76, MYEF2, ZNF165, WDR33, AQP9, TRUB1, CCDC78, EVL, HAUS6,
KIF27, STK24, CSKMT, SMARCD1, HSF2BP, ST8SIA6, TTI1, SKIC8, EAPP, FLNB, HAUS3, NISCH, DIPK2A, SIL1, SOWAHC, PHF20L1, SP100, ZNF701, RALGAPB, HAUS2, NBPF1, PRSS1, TUBG2, RBM14, TP53RK,
P3H1, CXCR2, DOK6, PCNX4, STAT2, RNF145, MCM7, TRMT5, NRXN3, SYT4, OAS1, SUSD1, ANAPC10, WASHC2A, DNAJC22, ATP2B1, TNFRSF9, RNF135, CRYGN, PRPF4, PYM1, ALDH3B1, FKBPL, NDE1, IL4I1,
ASMTL, RECK, ZNF746, ELMO1, CENPK, IFFO2, RBM26, SPATA33, SAMHD1, EPB41L3, SERPINI1, TM2D3, CFHR3, TMPRSS2, DDX3X, TBL2, TMEM92, ARHGEF19, GFI1, ANTXR2, DSE, SDSL, CCNA1, TGFBR1, PLEKHG6,
RBCK1, CDK2, UVSSA, CENPF, SLC44A1, RAB38, CYBRD1, BBS1, GGTLC2, TMEM198, IDUA, SLC38A5, GGACT, TRIM24, METTL6, ITK, DALRD3, PINX1, ERAP1, ZNF707, SNX16, CCDC32, CIDEB, AK4, MINDY3,
GTSE1, GINS1, EMILIN2, PCDHAC1, CD180, CNTLN, PASK, STRADA, FANCA, RASAL3, CDK19, ACSM3, DDX31, NCBP1, CCL3L1, FOXF1, FGL2, ZNF284, SLAMF6, UPF1, NUP54, SH3TC1, TMEM41A, YEATS2, N4BP1,
AGK, TJP2, ALAD, RIN3, FNDC10, DNAAF2, CD244, GMNN, SPCS2, ITPR1, GPATCH1, APOC2, ZFR2, PINLYP, MARVELD1, NR1H3, CHD3, TLR3, PPP4R1, SLC52A2, CABYR, DDX60L, HLA-A, SUN2, LILRA1,
HLA-DQA1, PCDHA7, LGALS9C, PSTPIP1, CYTH4, HNRNPD, AOAH, GARS1, PPP4R1L, KIF3A, SEC24C, DUSP1, FAAH2, ARHGEF35, SLC9A1, TUBGCP3, GLTP, WDR83, ZNFX1, KICS2, ZDHHC12, DOP1A, PRMT2, CD48, HMGCS1,
RCAN3, TXNDC17, MPLKIP, IGLON5, PIK3R4, NCF4, LETM1, IRF3, CCL5, RIMOC1, KCNQ3, SLC38A6, MICALL2, CSTF1, FAM153A, MPHOSPH8, TRIM22, ZKSCAN8, CCDC174, CYB561, FOXM1, RNASEK, PHACTR4, SLC35D4, FAM171B,
PLEKHA3, SOWAHA, FAS, SCAF8, YWHAB, STC1, CD3G, CBLN2, ZNF606, DYNC1LI2, ZNF878, GGH, PSAP, FCGRT, TLR4, IRF4, MID1, GTPBP1, VNN2, ANO7, NOL7, CENPW, IL12RB1, SSB, NIBAN2,
UTP18, XCL2, TEC, SCNN1A, PALB2, CREBL2, SKA3, FGFR1OP2, TMEM39B, TRAK2, STARD3, THYN1, ADGRE3, ITPK1, CPM, CHST6, RYR2, ISOC1, CCR1, ANKRD13C, CAPN14, TAOK3, GAR1, ASAP1, PAX8,
SEL1L3, C7, DPP4, BAZ1B, GJB2, EGLN2, MPZL1, SENP3, FAM3D, DLG4, CEACAM6, SERPIND1, PLSCR4, TRPC6, ZNF394, OMG, ZNF318, ARHGAP19, TIMCC, PTPN13, ICOS, SLC39A6, MMD, ARL2BP, CHMP4C,
C1orf226, CHMP2B, EPC2, PHF23, TACC1, EXOSC3, CRB3, C2orf72, SLC30A4, SMARCE1, SPOCD1, C1GALT1C1, IP6K1, RUNDC3A, SFTPD, SH3BGRL2, RARRES1, CEND1, MSN, CDCP1, ARSA, DOK4, AGER, PEX16, ZNF446,
ANKRD20A3P, SSR3, DKC1, TSPAN13, ENTPD1, FAIM, TNFRSF11B, CCZ1, AMBRA1, EPS8L2, SBNO1, FRG1, ZDHHC21, HYLS1, POLDIP3, TRIM44, SSRP1, SERPINB1, VPS26A, UHMK1, LYZ, CDC16, GAP43, SDHAF2, APOBEC3D,
OXTR, TNFSF14, MTERF1, LAX1, GPM6B, SYTL5, CLIC2, FAM120B, CD2BP2, MELTF, PAXX, LAMTOR4, OGA, NDST2, TOR3A, KLHL28, ADCK5, IL6, CCDC171, FHIP2A, SFI1, SAV1, WNT9B, ATP6V0B, SERPINA1,
FANCG, ZNF138, PRP4K, MCUB, SELENOI, STAP2, C15orf40, GLB1L3, CXCR3, CILK1, UBD, TIFAB, DIS3L2, PLCB3, MLC1, ABHD14B, CCDC88B, SHROOM3, TAF1C, ENPP2, GIMAP2, ZCCHC12, CLTC, RNGTT, RNMT,
MBOAT1, CNTN3, LLGL2, FCGR3B, ZC3H12A, SACK1G, TPBG, PMS2, FLNA, SOWAHB, APPBP2, MGAT5B, REEP4, PLXNA3, RAD54B, CHST14, SLC60A1, PCYT1B, FZD1, ZNF44, PTGES, TAF1L, GALNT3, TRAF3, MCM3,
ASXL2, FBXL16, CTAGE6, ASB6, ALPL, NKRF, JPT2, ATF3, B3GAT2, GSTA1, NRM, TRAF2, DEUP1, ELF4, LRG1, CTR9, CWC25, MIEN1, DRAM2, CDH24, PSPH, KIF14, LXN, TBC1D22A, ARHGAP30,
PPIH, NEK6, RHNO1, SLC9D1, SMARCB1, AREG, FUBP1, MYO5B, SLC3A2, CUTA, LDLR, KAZN, COG5, B4GALT7, CIRSR, STX2, H2AZ1, ZNF563, CCP110, SEC14L4, MEI1, C5orf58, GDAP1, HNRNPA3, INSIG2,
ZMIZ2, ECT2, UCK2, ITGA2, RUMY1, FAAP100, MATN2, SIRPB2, TENT2, LPAR4, TRMT10B, ZNF512, FBXL13, SYNGR3, ZNF37A, ITGA9, SAAL1, NFIL3, NT5C1B, LY96, LMBRD1, NUGGC, ZNF684, TRAPPC10, NHSL1,
TBL1XR1, BCL2L2, MARK2, SRRM5, YEATS4, AP1AR, CRIP3, TTC27, DHX29, BCL11B, SHANK2, VRK1, GOLGA5, BLZF1, ZNF442, CDC23, ZNF830, THAP5, PCGF3, TCF7L2, YWHAH, HSD17B6, DNASE2, RNF185, TCF3,
KDF1, MATR3, COG6, VAV3, THOC3, L3MBTL2, MARS1, ARHGEF3, TRAPPC8, CDC20, KRT222, IFNAR2, HLA-DQB1, PCYOX1L, MDK, NYAP1, CYP2R1, BNIP1, CTAGE8, F8A1, ANKMY1, SST, DUSP11, POLR2K, EIF3D,
TSNAXIP1, AFF3, SKP2, ETV3, ELOVL7, NRP2, CFTR, C11orf24, FCGBP, MAP4K2, SULT1A4, MPHOSPH10, ENTPD4, CYP1B1, MYNN, ZNF644, TRAPPC4, CFAP418, ZNF19, LZTR1, HTR2B, IFITM1, BBOF1, PHLDB3, GNA13,
FBH1, FAM86C1P, SAP30BP, H4C11, ZNF354A, PON2, VPS35, INTS2, TAF5, CDAN1, TBCA, TPR, CRYBG1, ZMYND8, GLG1, MEGF9, CEP104, TES, BTN3A1, BCL2A1, IMPDH1, SLC45A4, CLNK, ABHD16A, FASN,
SLC46A1, JAML, NAPSA, UNC5C, SLC61A1, EXT1, ERICH1, CCNO, ZNF81, GLYR1, TCTN1, TPRA1, PSMB9, TRPV4, TIMP2, SLC12A8, NPTN, ILF2, ANKRD16, DAB2, SLC6A3, RER1, ZNF732, DENND6A, MSL2,
SERF2, NGFR, SNIP1, ZNF93, SP140L, CPEB2, MTA3, CTNND1, AARS2, GPR180, ATXN1L, FEM1B, CORO7, GPRIN3, C11ORF48, SEPHS1, SAPCD2, LDLRAD3, TDRD9, CHORDC1, TRNAU1AP, HLA-DQB2, ITGAV, TMEM154, IFITM2,
HNRNPLL, AGPAT4, GCHFR, WNK3, HLA-DOB, SFRP1, S100A8, GPM6A, ANKFY1, ASNS, STK35, HNRNPK, SEMA4C, CPPED1, C5AR2, KRT81, SLC9A9, WRAP73, STMN1, CHD9, SYNJ1, WASF2, CCDC34, MED10, GPC6,
PSMD10, IQCC, UBE2K, BICD1, AGAP2-AS1, ARHGAP12, RCBTB2, ZNF443, MIS12, CEP76, HARS1, CUZD1, TMEM119, PABIR1, IP6K2, SOX5, PPHLN1, ARHGAP25, NPM1, SLC15A3, CREB3, CDC42, ETS2, BET1, TXNDC11,
VPS13B, ERCC5, TMEM267, SMC6, MYCBP, FRG1BP, TDRP, XPO6, NCMAP, SEMA4A, PDGFC, ARID1A, VAMP7, ZNF322, SHROOM2, PGRMC2, CHI3L1, NDOR1, RAP1GAP2, STK11IP, CLDND2, PBDC1, CBX6, ZMYM1, PLD6
